RINL (Homo sapiens): relations recorded in curated interaction databases

RINL interacts with AATK (IntAct/BioGRID) [PMID 35384245]; ANKRA2 (IntAct) [PMID 35044719]; BICD2 (BioGRID) [PMID 28718761]; CCDC6 (BioGRID) [PMID 35384245]; EEF1AKMT3 (BioGRID) [PMID 33961781]; FGFR1 (IntAct/BioGRID) [PMID 35384245]; MICAL1 (BioGRID) [PMID 33961781]; NTHL1 (BioGRID) [PMID 33961781]; PCM1 (BioGRID) [PMID 35384245]; RAC3 (BioGRID) [PMID 31871319]; RET (IntAct/BioGRID) [PMID 35384245]; RIN3 (IntAct/BioGRID) [PMID 32552912]; RIPPLY3 (BioGRID) [PMID 33961781]; SERPINB8 (BioGRID) [PMID 33961781]; SUGP1 (BioGRID) [PMID 33961781]; YTHDC1 (BioGRID) [PMID 34048709].